GO term: dCTP deaminase activity
Species: Canis lupus familiaris
Database: Gene Ontology annotations
Description: Catalysis of the reaction: dCTP + H2O + H+ = dUTP + NH4+.
Identifier: GO:0008829
Parent terms: is a hydrolase activity, acting on carbon-nitrogen (but not peptide) bonds, in cyclic amidines; is a deaminase activity
Aspect: molecular function
Evidence codes: IEA electronic annotation

Genes annotated directly (1):
- CDADC1 (cytidine and dCMP deaminase domain containing 1): enables, IEA
